Organism: Rattus norvegicus
Source: Rat Genome Database disease ontology annotations
Evidence codes: ISO sequence orthology

Genes annotated directly (1):
- Prkg1 (protein kinase cGMP-dependent 1): ISO from OMIM; ISO from ClinVar PMID:16199547

Disease: Familial Thoracic Aortic Aneurysm 8
Identifier: DOID:9003536
Synonyms: AAT8; PRKG1-related condition
Parent terms: is a thoracic aortic aneurysm
